Organism: Homo sapiens
Source: ChEA3 tissue library, osteoblast
Content: genes co-expressed with the factor in samples of this tissue

Co-expressed genes (300):
PRKDC, CNOT1, RIF1, LIN54, CHD1, SENP1, LARP4B, NRIP1, PDE7A, TMED8, AXL, XPO4, ALMS1, THRAP3, MTMR4, FANCC, BARD1, UTP20, NUP50, MSL2, CBX5, TATDN2P2, ANAPC1, ABL2, NUP153,
CHD4, PBRM1, FRYL, PAXIP1, AFG3L2, SLF2, PPP6R3, ZBTB24, POU2F1, ZNF280C, TRIO, NIN, AHCTF1, CAMSAP1, NUP98, TNPO3, RP11-598P20.3, CTDSPL2, G3BP1, GAPVD1, USP22, WDR33, KPNB1, ZNF587B, MBNL3,
YOD1, PRPF40A, PTBP3, USP37, ZBTB39, CCDC150P1, PAFAH1B2, BRCA2, GTF3C4, INTS2, WDR36, ARID2, CHD8, PRDM4, ZSCAN25, ZNF736, PURB, LCOR, ERCC6L2, SMCHD1, GPD2, CEP295, PPP4R1, CDK12, USP31,
RAPGEF6, KDM1A, SP3, PDS5A, TAF2, GEN1, LRRC58, KAT6A, NUP133, ZNF92, RP11-315D16.2, FANCM, LMTK2, ZNF407, PHIP, SLC35B4, FBXO21, RBM15, PDS5B, CEP135, BCLAF1, RFC1, CCDC88A, GCN1, PRKAR2A,
RNF169, C4orf46, NUP205, NUCKS1, SBNO1, PANX1, STAG2, CHML, TOPBP1, MPHOSPH9, SRBD1, KDM5A, MFHAS1, TCF20, RLIM, NUP58, NEDD1, LETM1, RBM12, MGA, CEP350, ZNF730, LIFR, OPA1, CEP97,
ABCC4, CAND1, NOS3, RAD54L2, RSBN1L, UBQLN1, DEPDC5, RRP1B, PUS7, APPL1, TAS2R20, UHMK1, SUPT16H, ZNF678, IQGAP1, SMAD5, EIF4H, ELF4, KMT2A, PALB2, TET2, RP11-381E24.1, RLF, CKAP5, ZNF644,
BLTP3B, PIK3R4, DHX9, TRIP12, UBR5, FOXN2, ASXL2, TLN2, POLR2B, SLC12A2, CEP192, KDM2B, SIN3A, TLK2, USP24, POLR1F, CHD7, FLNB, QRICH1, CRKL, ZNF551, EIF4G2, IPO5, REST, TMX2P1,
SPIN1, AQR, PCM1, CASP8AP2, MAGI3, MYB, NAA15, RBM12B, EDRF1, CHRNG, PTPN14, NSD1, RP11-1264N5.1, KDM3B, ZNF823, ZNF782, CDC14A, RICTOR, CDYL2, CEP120, TUBGCP3, HEATR1, RBFOX2, HIVEP2, RTTN,
TICRR, SMARCAD1, HDLBP, DLAT, LINS1, KPNA6, SMARCA4, INO80, ALG10B, DCAF1, KLHL8, MYO9A, HUWE1, ZGRF1, C14orf180, KLHL11, SOCS6, TCERG1, ICE1, ERBIN, ZZEF1, IGLV3-21, BMP2K, ZNF629, FHIP1A,
ANKRD27, KLHL15, SMC3, NUTM2G, MAPK8, DCP2, UBE3C, UBR1, BRIP1, NPAT, AADACL3, UGGT1, NAA25, CSNK1A1, EMSY, TAOK1, RO60, POLE, TRIM48, TBC1D14, BAZ1B, MIB1, PELI2, CTD-2384B9.1, STARD7,
PCNT, QNG1, CUL1, N4BP2, ZNRF3, PPP2R3A, POMK, ZNF324B, TMEM33, CLTC, KIAA0586, KNTC1, VN1R53P, ESRP2, RBM27, MATR3, AC079987.2, RP13-26D14.2, CNOT9, OR14A2, SMG6, ZNF292, CTD-2116N17.1, PSMD10P1, GUSBP9,
LIG3, EIF1AD, LRRC14B, FOXP1, BIRC6, CANX, KNL1, CPAP, NR2C2, ZCCHC14, RBL1, Z98941.1, PRDM10, BAG5, SELENOI, ANKRD17, BRPF1, TAF5L, C2orf69, ZNF107, CUL4A, ILF3, GNAI3, CASP2, ADAMTS6

Transcription factor: ADNP2 (ADNP homeobox 2)
